Organism: Schizosaccharomyces pombe
Source: PomBase single-locus phenotype annotations

Genes whose perturbation gives this phenotype (4):
- pab2 (poly(A)-binding protein Pab2): pab2delta (deletion, gel electrophoresis) PMID:20129053
- cid12 (poly(A) polymerase Cid12): cid12delta (deletion, gel electrophoresis) PMID:16738311
- nab2 (poly(A)-binding protein Nab2): nab2::kanMX6 (disruption, Null, gel electrophoresis) PMID:24081329
- zfs1 (zinc finger protein): zfs1delta (deletion, transcript expression level) PMID:22907753

Phenotype: normal poly(A) tail length
A phenotype in which polyadenylated RNA molecules have poly(A) tails of normal (i.e. indistinguishable from wild type) length.
Identifier: FYPO:0002928
Synonyms: normal polyA sequence length; normal polyA tail length
Parent terms: is a normal phenotype
